# male infertility

Organism: Drosophila melanogaster
Source: Alliance of Genome Resources disease annotations
Evidence codes: IEA electronic annotation

The inability of the male to effect FERTILIZATION of an OVUM after a specified period of unprotected intercourse. Male sterility is permanent infertility.

Associated genes (15):
- GlyT (Glycine transporter): implicated via orthology, IEA based on SLC6A14 (Hsa)
- Dnaaf5 (Dynein axonemal assembly factor 5): implicated via orthology, IEA based on Dnaaf5 (Mmu)
- Seipin (seipin): implicated via orthology, IEA based on Bscl2 (Mmu)
- cid (centromere identifier): implicated via orthology, IEA based on CSE4 (Sce)
- Cnb (Centrobin): implicated via orthology, IEA based on Cntrob (Rno)
- CG14325 (uncharacterized protein): implicated via orthology, IEA based on Drc5 (Mmu)
- CG7560 (uncharacterized protein): implicated via orthology, IEA based on MTHFR (Hsa)
- Mad (Mothers against dpp): marker via orthology, IEA based on Smad1 (Rno)
- Pop2 (Pop2): marker via orthology, IEA based on Cnot7 (Rno)
- Arp53D (Actin-related protein 53D): implicated via orthology, IEA based on ACTL7A (Hsa)
- tous (testes of unusual size): implicated via orthology, IEA based on Cfap57 (Mmu)
- stl (stall): implicated via orthology, IEA based on Adamts16 (Rno)
- shu (shutdown): implicated via orthology, IEA based on Fkbp6 (Rno)
- CkIIalpha (casein kinase IIalpha): implicated via orthology, IEA based on Csnk2a2 (Mmu)
- sona (sol narae): implicated via orthology, IEA based on Adamts16 (Rno)

Further genes annotated to more specific terms (95):
CG11322 CG13436 CG7656 Rca1 Gp210 armi CG32819 CG34124 Pdha kl-2 ERR CG30275 hdm CG7276 Pp4-19C CG17687 sfl RpL10 Atg4b CG13243 gek slo Yip1d1 sm CG8613
CG7024 CG32668 SA1 CG6059 Ercc1 Dhc98D CG32820 drongo aurA spag4 CG6614 U2A Rnp4F DZIP1 ssp3 CG5359 Taf7 Xrcc2 ftz-f1 nanos CG11449 CG15145 CG18266 papi Poc1
Septin4 Dhc93AB bigmax CG10958 spn-E fs(1)h Caf1-55 kl-3 SA2 nis Dhc62B CG14011 Ktch Prestin Gcna CG6659 CG30268 CG7251 Inos tbrd-1 CG15144 Cep135 CG10064 nenya ORY
Oseg6 CG6769 CG6770 Gp93 bel CG7352 Dhc1 CG15143 CG2694 Fancm Taf4 dmrt11E narya klhl10 Lar faf dop CG5882 B52 Dnali1

Identifier: DOID:12336
Synonyms: male sterility; male sub-fertility; male subfertility
Parent terms: is a male reproductive system disease; is a infertility
Child terms with annotated genes: Sertoli cell-only syndrome (4); visceral heterotaxy 9 (1); visceral heterotaxy 10 (1); visceral heterotaxy 11 (1); spermatogenic failure (71); azoospermia (26); oligospermia (15); Asthenozoospermia (12); Teratozoospermia (13)
